GO term: positive regulation of autophagosome-lysosome fusion
Species: Bos taurus
Database: Gene Ontology annotations
Description: Any process that activates or increases the rate which autophagosomes fuse with a vacuole (yeast) or lysosome (e.g. mammals and insects).
Identifier: GO:0160177
Parent terms: is a positive regulation of vesicle fusion
Regulates: positively regulates autophagosome-lysosome fusion
Aspect: biological process
Evidence codes: IEA electronic annotation

Genes annotated directly (1):
- ZNRF1 (zinc and ring finger 1): involved in, IEA
